abnormal synapse morphology
Mus musculus (genes given as human orthologs), Harmonizome dataset MPO Gene-Phenotype Associations

any structural anomaly of the membrane junction site of a nerve cell to a target cell, such as another nerve cell, an effector cell, or a sensory receptor cell; transmission of nerve impulses may be mediated by chemical or by electrical means (Mammalian Phenotype Ontology, MP_0009538)

Link: http://www.informatics.jax.org/searches/Phat.cgi?id=MP:0009538
Set type: phenotype
Association: gene-phenotype associations from phenotyping studies of knockout mice
Measurement: association by various assays depending on phenotype

Genes (118):
- AFG3L2 (AFG3 like matrix AAA peptidase subunit 2)
- AGRN (agrin)
- ALS2 (alsin Rho guanine nucleotide exchange factor ALS2)
- AP3M2 (adaptor related protein complex 3 subunit mu 2)
- APOE (apolipoprotein E)
- ARHGEF6 (Rac/Cdc42 guanine nucleotide exchange factor 6)
- BASP1 (brain abundant membrane attached signal protein 1)
- BSN (bassoon presynaptic cytomatrix protein)
- CACNA1A (calcium voltage-gated channel subunit alpha1 A)
- CACNA1F (calcium voltage-gated channel subunit alpha1 F)
- CACNA2D2 (calcium voltage-gated channel auxiliary subunit alpha2delta 2)
- CACNB4 (calcium voltage-gated channel auxiliary subunit beta 4)
- CACNG2 (calcium voltage-gated channel auxiliary subunit gamma 2)
- CAMK2A (calcium/calmodulin dependent protein kinase II alpha)
- CAPRIN1 (cell cycle associated protein 1)
- CBLN1 (cerebellin 1 precursor)
- CHAT (choline O-acetyltransferase)
- CHRNA1 (cholinergic receptor nicotinic alpha 1 subunit)
- CHRNA7 (cholinergic receptor nicotinic alpha 7 subunit)
- CHRNB1 (cholinergic receptor nicotinic beta 1 subunit)
- CHRNE (cholinergic receptor nicotinic epsilon subunit)
- CHRNG (cholinergic receptor nicotinic gamma subunit)
- CLCN3 (Cl-/H+ antiporter 3)
- CLIP3 (CAP-Gly domain containing linker protein 3)
- CLP1 (cleavage factor polyribonucleotide kinase subunit 1)
- CNTNAP4 (contactin associated protein family member 4)
- COL13A1 (collagen type XIII alpha 1 chain)
- COLQ (collagen like tail subunit of asymmetric acetylcholinesterase)
- DACT1 (dishevelled binding antagonist of beta catenin 1)
- DAG1 (dystroglycan 1)
- DCTN1 (dynactin subunit 1)
- DGKB (diacylglycerol kinase beta)
- DMD (dystrophin)
- DNAJC5 (DnaJ heat shock protein family (Hsp40) member C5)
- DNAJC6 (DnaJ heat shock protein family (Hsp40) member C6)
- DNM1 (dynamin 1)
- DOK7 (docking protein 7)
- DST (dystonin)
- DTNA (dystrobrevin alpha)
- ECEL1 (endothelin converting enzyme like 1)
- EDNRB (endothelin receptor type B)
- EEF1A2 (eukaryotic translation elongation factor 1 alpha 2)
- EGR2 (early growth response 2)
- EN1 (engrailed homeobox 1)
- ERC2 (ELKS/RAB6-interacting/CAST family member 2)
- FBXO45 (F-box protein 45)
- FGF22 (fibroblast growth factor 22)
- FGF7 (fibroblast growth factor 7)
- FGFR2 (fibroblast growth factor receptor 2)
- GABBR2 (gamma-aminobutyric acid type B receptor subunit 2)
- GABRA1 (gamma-aminobutyric acid type A receptor subunit alpha1)
- GABRG2 (gamma-aminobutyric acid type A receptor subunit gamma2)
- GARS1 (glycyl-tRNA synthetase 1)
- GDI1 (GDP dissociation inhibitor 1)
- GPHN (gephyrin)
- GRID2 (glutamate ionotropic receptor delta type subunit 2)
- HSPG2 (heparan sulfate proteoglycan 2)
- IGHMBP2 (immunoglobulin mu DNA binding protein 2)
- KALRN (kalirin RhoGEF kinase)
- KIF1A (kinesin family member 1A)
- KIF1B (kinesin family member 1B)
- KY (kyphoscoliosis peptidase)
- LAMB2 (laminin subunit beta 2)
- LDLR (low density lipoprotein receptor)
- LGALS1 (galectin 1)
- LRP4 (LDL receptor related protein 4)
- LRRTM1 (leucine rich repeat transmembrane neuronal 1)
- LRSAM1 (leucine rich repeat and sterile alpha motif containing 1)
- MADD (MAP kinase activating death domain)
- MAP6 (microtubule associated protein 6)
- MECP2 (methyl-CpG binding protein 2)
- MMP3 (matrix metallopeptidase 3)
- MNX1 (motor neuron and pancreas homeobox 1)
- MUSK (muscle associated receptor tyrosine kinase)
- MYCBP2 (MYC binding protein 2)
- NBEA (neurobeachin)
- NEDD4 (NEDD4 E3 ubiquitin protein ligase)
- NES (nestin)
- NRG1 (neuregulin 1)
- NRN1 (neuritin 1)
- NRXN3 (neurexin 3)
- NTRK2 (neurotrophic receptor tyrosine kinase 2)
- PCDH17 (protocadherin 17)
- PCLO (piccolo presynaptic cytomatrix protein)
- PFN2 (profilin 2)
- PRKCQ (protein kinase C theta)
- RAPSN (receptor associated protein of the synapse)
- RER1 (retention in endoplasmic reticulum sorting receptor 1)
- RET (ret proto-oncogene)
- RND3 (Rho family GTPase 3)
- RPS6KA3 (ribosomal protein S6 kinase A3)
- SCN8A (sodium voltage-gated channel alpha subunit 8)
- SCYL1 (SCY1 like pseudokinase 1)
- SHANK3 (SH3 and multiple ankyrin repeat domains 3)
- SKOR2 (SKI family transcriptional corepressor 2)
- SLC17A6 (solute carrier family 17 member 6)
- SLC17A7 (solute carrier family 17 member 7)
- SLC18A2 (solute carrier family 18 member A2)
- SLC18A3 (solute carrier family 18 member A3)
- SLC30A3 (solute carrier family 30 member 3)
- SLC5A7 (solute carrier family 5 member 7)
- SLC6A5 (solute carrier family 6 member 5)
- SMN1 (survival of motor neuron 1, telomeric)
- SNTA1 (syntrophin alpha 1)
- STON2 (stonin 2)
- STX1A (syntaxin 1A)
- STX1B (syntaxin 1B)
- SYDE1 (synapse defective Rho GTPase activating protein 1)
- SYN2 (synapsin II)
- SYNE1 (spectrin repeat containing nuclear envelope protein 1)
- TNR (tenascin R)
- UCHL1 (ubiquitin C-terminal hydrolase L1)
- UNC13A (unc-13 homolog A)
- UNC13B (unc-13 homolog B)
- USP14 (ubiquitin specific peptidase 14)
- UTP14C (UTP14C small subunit processome component)
- UTRN (utrophin)
- ZDHHC17 (zDHHC palmitoyltransferase 17)
